# dbh

Organism: Homo sapiens
Source: Harmonizome dataset GeneRIF Biological Term Annotations
Set type: biological term
Association: gene-biological term associations from literature-supported statements describing functions of genes
Measurement: association by literature curation

dopamine beta-hydroxylase (dopamine beta-monooxygenase). The protein encoded by this gene is an oxidoreductase belonging to the copper type II, ascorbate-dependent monooxygenase family. It is present in the synaptic vesicles of postganglionic sympathetic neurons and converts dopamine to norepinephrine. It exists in both soluble and membrane-bound forms, depending on the absence or presence, respectively, of a signal peptide. [provided by RefSeq, Jul 2008] (NCBI Entrez Gene Database, 1621)

Genes (18):
GNB3, ANKK1, CYP2A6, SLC6A3, DBH, DRD1, ADRA1A, SLC6A4, ADRB1, CYP2D6, DRD3, MAOA, DRD4, DRD2, COMT, MAOB, ADRB2, IL10
